Organism: Mus musculus
Source: TFLink, small- and large-scale evidence (part 1 of 4)

Targets (12267):
1110004F10Rik, 1500011B03Rik, 1700001O22Rik, 1700003F12Rik, 1700010B08Rik, 1700010I14Rik, 1700012A03Rik, 1700018B08Rik, 1700019A02Rik, 1700020L13Rik, 1700025C18Rik, 1700056E22Rik, 1700064H15Rik, 1700109H08Rik, 1700113H08Rik, 1810024B03Rik, 1810049J17Rik, 1810062G17Rik, 2010109A12Rik, 2200002D01Rik, 2210418O10Rik, 2310009B15Rik, 2310022A10Rik, 2310033P09Rik, 2310034G01Rik,
2310057M21Rik, 2410002F23Rik, 2610008E11Rik, 2610021A01Rik, 2610318N02Rik, 2700049A03Rik, 2810021J22Rik, 2810408A11Rik, 3110001I22Rik, 3110070M22Rik, 3300002I08Rik, 3425401B19Rik, 4833439L19Rik, 4921504E06Rik, 4921508M14Rik, 4921513I03Rik, 4930407I10Rik, 4930444P10Rik, 4930455H04Rik, 4930503B20Rik, 4930503L19Rik, 4930518I15Rik, 4930519G04Rik, 4930519P11Rik, 4930523C07Rik,
4930544D05Rik, 4930544G11Rik, 4930550C14Rik, 4930553M12Rik, 4930555F03Rik, 4930558K02Rik, 4930564D02Rik, 4930579F01Rik, 4930583I09Rik, 4931422A03Rik, 4931429L15Rik, 4932414N04Rik, 4933406P04Rik, 4933411G06Rik, 4933415A04Rik, 4933424G06Rik, 4933427D14Rik, 4933430I17Rik, 5930422O12Rik, 6030452D12Rik, 6030469F06Rik, 6330409D20Rik, 6430548M08Rik, 6430550D23Rik, 6820408C15Rik,
8030441M13Rik, 9130008F23Rik, 9130213A22Rik, 9130230L23Rik, 9430015G10Rik, 9430069I07Rik, 9530068E07Rik, 9930022D16Rik, 9930111J21Rik1, 9930111J21Rik2, A030005K14Rik, A330017A19Rik, A430033K04Rik, A530064D06Rik, A530084C06Rik, A630001G21Rik, A630023A22Rik, A630095N17Rik, A730049H05Rik, A730061H03Rik, A730071L15Rik, A830005F24Rik, A930003A15Rik, A930009A15Rik, A930033H14Rik,
AA474408, AA986860, Aaas, Aacs, Aadac, Aadacl2fm3, Aagab, Aak1, Aamdc, Aamp, Aanat, Aar2, Aars1, Aarsd1, Aasdh, Aasdhppt, Aatf, Aatk, AB124611, Abat, Abca1, Abca17, Abca2, Abca3, Abca4,
Abca5, Abca6, Abca7, Abca8b, Abcb1a, Abcb1b, Abcb5, Abcb6, Abcb7, Abcb8, Abcb9, Abcc1, Abcc10, Abcc3, Abcc4, Abcc5, Abcd1, Abcd2, Abcd3, Abcd4, Abce1, Abcf1, Abcf2, Abcf3, Abcg2,
Abcg4, Abhd10, Abhd11, Abhd12, Abhd13, Abhd15, Abhd16a, Abhd16b, Abhd17b, Abhd17c, Abhd18, Abhd2, Abhd3, Abhd4, Abhd5, Abhd6, Abi1, Abi2, Abi3, Abitram, Abl1, Abl2, Ablim1, Ablim2, Abr,
Abracl, Abraxas1, Abraxas2, Abt1, Abtb1, Abtb2, Abtb3, Acaa1a, Acaa2, Acaca, Acacb, Acad10, Acad11, Acad12, Acad9, Acadl, Acadm, Acads, Acadsb, Acadvl, Acap2, Acap3, Acat1, Acat2, Acat3,
Acbd3, Acbd4, Acbd5, Acbd6, Acbd7, Accs, Ace, Ace2, Ace3, Acer2, Acer3, Ache, Acin1, Ackr3, Acly, Aco1, Aco2, Acod1, Acot10, Acot2, Acot3, Acot4, Acot6, Acot7, Acot8,
Acot9, Acox1, Acox3, Acp1, Acp2, Acp5, Acp6, Acrv1, Acsf2, Acsf3, Acsl1, Acsl3, Acsl4, Acsm3, Acss1, Acss2, Acss3, Acta2, Actb, Actc1, Actg1, Actg2, Actl6a, Actl6b, Actl7a,
Actn1, Actn3, Actn4, Actr10, Actr1a, Actr1b, Actr2, Actr3, Actr3b, Actr5, Actr6, Actr8, Actrt3, Acvr1b, Acvr2a, Acvr2b, Acvrl1, Acy1, Acyp1, Acyp2, Adam10, Adam15, Adam17, Adam19, Adam2,
Adam22, Adam23, Adam24, Adam29, Adam3, Adam32, Adam33, Adam34, Adam4, Adam8, Adam9, Adamts1, Adamts10, Adamts13, Adamts17, Adamts20, Adamts3, Adamts6, Adamtsl1, Adamtsl2, Adamtsl3, Adamtsl4, Adamtsl5, Adap1, Adap2,
Adar, Adarb1, Adat1, Adat3, Adck1, Adck5, Adcy10, Adcy7, Adcy8, Add1, Add2, Add3, Adgb, Adgra3, Adgre1, Adgre4, Adgre5, Adgrf1, Adgrg1, Adgrl1, Adgrl2, Adgrv1, Adh5, Adh6b, Adh7,
Adhfe1, Adig, Adipor1, Adipor2, Adk, Adnp, Adnp2, Ado, Adora1, Adora2b, Adora3, Adpgk, Adprh, Adprm, Adprs, Adra1a, Adra1b, Adra1d, Adra2b, Adrb2, Adrm1, Adrm1b, Adsl, Adss1, Adss2,
Adtrp, Aebp2, Aen, Aff1, Afg1l, Afg2a, Afg3l1, Afmid, Afp, Aftph, Aga, Agap3, Agbl4, Agbl5, Ager, Agfg1, Agfg2, Aggf1, Agk, Agl, Agmo, Ago1, Ago2, Ago3, Ago4,
Agpat1, Agpat2, Agpat3, Agpat4, Agpat5, Agps, Agrn, Agrp, Agtpbp1, Agtr1a, Agtr1b, Agtrap, Agxt, Ahctf1, Ahcy, Ahcyl1, Ahcyl2, Ahdc1, Ahi1, Ahnak, Ahrr, Ahsa1, AI182371, AI987944, Aicda,
Aida, Aif1, Aif1l, Aifm3, Aig1, Aim2, Aimp1, Aimp2, Aip, Aire, Airim, Ajuba, Ak1, Ak2, Ak3, Ak4, Ak5, Ak6, Ak8, Ak9, Akap1, Akap10, Akap11, Akap13, Akap3,
Akap7, Akap8, Akap9, Akip1, Akirin1, Akirin2, Akna, Aknad1, Akr1a1, Akr1b1, Akr1b8, Akr1c12, Akr1c13, Akr1c14, Akr1c18, Akr1cl, Akr1d1, Akr1e1, Akt1, Akt1s1, Akt2, Akt3, Aktip, Alad, Alas1,
Alas2, Alb, Albfm1, Alcam, Aldh16a1, Aldh18a1, Aldh1b1, Aldh2, Aldh3a1, Aldh3a2, Aldh3b1, Aldh3b3, Aldh6a1, Aldh7a1, Aldh9a1, Aldoa, Aldob, Alg1, Alg11, Alg12, Alg13, Alg14, Alg2, Alg3, Alg5,
Alg8, Alg9, Alkbh1, Alkbh3, Alkbh4, Alkbh5, Alkbh6, Alkbh7, Alkbh8, Alms1, Alox15, Alox5, Alox5ap, Aloxe3, Alpk1, Alpk2, Als2, Als2cl, Alx1, Alyref, Alyref2, Amacr, Ambp, Ambra1, Amd1,
Amdhd1, Amdhd2, Amer1, Amfr, Amhr2, Amigo1, Amigo3, Ammecr1, Ammecr1l, Amn1, Amot, Amotl2, Ampd2, Ampd3, Amy1, Amz1, Amz2, Anapc1, Anapc10, Anapc11, Anapc13, Anapc15, Anapc16, Anapc2, Anapc4,
Anapc5, Anapc7, Ang, Ang4, Angel1, Angel2, Angpt1, Angpt2, Angptl2, Angptl3, Angptl4, Angptl8, Ank, Ank1, Ank2, Ank3, Ankdd1b, Ankef1, Ankfn1, Ankfy1, Ankhd1, Ankib1, Ankle1, Ankle2, Ankmy1,
Ankmy2, Ankra2, Ankrd1, Ankrd10, Ankrd11, Ankrd12, Ankrd13a, Ankrd13b, Ankrd13c, Ankrd13d, Ankrd16, Ankrd17, Ankrd22, Ankrd23, Ankrd24, Ankrd26, Ankrd27, Ankrd28, Ankrd33b, Ankrd34a, Ankrd34b, Ankrd35, Ankrd37, Ankrd39, Ankrd40,
Ankrd42, Ankrd44, Ankrd46, Ankrd48, Ankrd50, Ankrd53, Ankrd54, Ankrd6, Ankrd60, Ankrd61, Ankrd63, Ankrd7, Ankrd9, Anks1, Anks1b, Anks3, Anks4b, Ankzf1, Ano10, Ano2, Ano3, Ano5, Ano6, Ano7, Ano8,
Anp32a, Anp32b, Anp32e, Antkmt, Antxr2, Anxa1, Anxa11, Anxa2, Anxa3, Anxa4, Anxa5, Anxa6, Anxa8, Aoah, Aoc1, Aox1, Aox2, Ap1ar, Ap1b1, Ap1g1, Ap1g2, Ap1m1, Ap1m2, Ap1s1, Ap1s2,
Ap1s3, Ap2a1, Ap2b1, Ap2m1, Ap2s1, Ap3b1, Ap3b2, Ap3d1, Ap3m1, Ap3m2, Ap3s1, Ap3s2, Ap4e1, Ap4m1, Ap4s1, Ap5b1, Ap5m1, Ap5s1, Ap5z1, Apaf1, Apba1, Apba3, Apbb1, Apbb1ip, Apbb2,
Apbb3, Apc, Apc2, Apcdd1, Apcs, Apeh, Apex1, Apex2, Aph1a, Aph1b, Api5, Aplf, Aplp1, Aplp2, Apmap, Apoa4, Apob, Apobec1, Apobec2, Apobec3, Apobr, Apod, Apoe, Apol7a, Apol7c,
Apon, Apoo, App, Appbp2, Appl1, Appl2, Aptx, Aqp3, Aqp7, Aqp9, Aqr, Araf, Arap1, Arap2, Arap3, Arb2a, Arc, Arcn1, Areg, Arel1, Arf1, Arf2, Arf3, Arf4, Arf6,
Arfgap1, Arfgap2, Arfgef1, Arfgef3, Arfip2, Arfrp1, Arg1, Arg2, Arhgap1, Arhgap10, Arhgap11a, Arhgap12, Arhgap15, Arhgap17, Arhgap18, Arhgap19, Arhgap21, Arhgap22, Arhgap23, Arhgap24, Arhgap25, Arhgap26, Arhgap27, Arhgap28, Arhgap29,
Arhgap30, Arhgap31, Arhgap32, Arhgap35, Arhgap39, Arhgap4, Arhgap40, Arhgap45, Arhgap6, Arhgap8, Arhgap9, Arhgdia, Arhgdib, Arhgdig, Arhgef1, Arhgef10l, Arhgef11, Arhgef15, Arhgef16, Arhgef17, Arhgef19, Arhgef2, Arhgef26, Arhgef3, Arhgef33,
Arhgef37, Arhgef38, Arhgef39, Arhgef40, Arhgef5, Arhgef6, Arid1a, Arid1b, Arid3a, Arid3b, Arid3c, Arid4a, Arid4b, Arid5a, Arih1, Arih2, Ark2c, Ark2n, Arl1, Arl10, Arl11, Arl14ep, Arl15, Arl16, Arl2,
Arl3, Arl4a, Arl4c, Arl4d, Arl5a, Arl5b, Arl5c, Arl6, Arl6ip1, Arl6ip4, Arl6ip5, Arl6ip6, Arl8a, Arl8b, Arl9, Armc1, Armc10, Armc12, Armc3, Armc5, Armc6, Armc7, Armc8, Armc9, Armcx1,
Armcx3, Armcx4, Armcx5, Armcx6, Armh1, Armh3, Armh4, Arnt, Arpc1a, Arpc1b, Arpc3, Arpc4, Arpc5, Arpc5l, Arpin, Arpp19, Arpp21, Arrb1, Arrb2, Arrdc1, Arrdc2, Arrdc3, Arrdc4, Arsa, Arsb,
Art1, Art3, Art5, Arv1, Arvcf, Asah1, Asap1, Asb1, Asb11, Asb13, Asb14, Asb15, Asb2, Asb3, Asb4, Asb6, Asb8, Ascc1, Ascc2, Ascc3, Ascl1, Ascl2, Ascl4, Ascl5, Asf1b,
Asgr1, Asgr2, Ash1l, Ash2l, Asic3, Asic5, Asl, Asnsd1, Aspa, Asph, Aspm, Aspn, Asprv1, Aspscr1, Asrgl1, Ass1, Aste1, Astl, Astn1, Asxl1, Asxl2, Asz1, Atad1, Atad2, Atad2b,
Atad3a, Atad5, Atat1, Atcay, Atf1, Atf2, Atf3, Atf4, Atf5, Atf6, Atf6b, Atf7, Atf7ip, Atg10, Atg101, Atg12, Atg13, Atg14, Atg16l1, Atg16l2, Atg2a, Atg2b, Atg3, Atg4a, Atg4b,
Atg4c, Atg5, Atg7, Atg9a, Atg9b, Atl1, Atl2, Atl3, Atm, Atmin, Atn1, Atoh7, Atoh8, Atosa, Atosb, Atox1, Atp10a, Atp10d, Atp11a, Atp11b, Atp11c, Atp13a1, Atp13a2, Atp13a3, Atp13a4,
Atp1a1, Atp1a2, Atp1a3, Atp1b2, Atp1b3, Atp23, Atp2a2, Atp2b1, Atp2b2, Atp2b4, Atp2c1, Atp2c2, Atp4a, Atp5f1a, Atp5f1b, Atp5f1c, Atp5f1d, Atp5if1, Atp5mc1, Atp5mc2, Atp5mc3, Atp5me, Atp5mf, Atp5mg, Atp5mj,
Atp5mk, Atp5pb, Atp5pd, Atp5pf, Atp5po, Atp6v0a1, Atp6v0a2, Atp6v0b, Atp6v0c, Atp6v0d1, Atp6v0d2, Atp6v1a, Atp6v1b2, Atp6v1c1, Atp6v1d, Atp6v1e1, Atp6v1f, Atp6v1g1, Atp6v1g2, Atp6v1g3, Atp6v1h, Atp7a, Atp7b, Atp8a1, Atp8b2,
Atp8b4, Atp9a, Atp9b, Atpaf1, Atpaf2, Atpsckmt, Atr, Atraid, Atrip, Atrn, Atrnl1, Atrx, Atxn1, Atxn1l, Atxn2, Atxn2l, Atxn3, Atxn7, Atxn7l1, Atxn7l2, Atxn7l3, AU040320, AU041133, Aunip, Aup1,
Aurka, Aurkaip1, Aurkb, Auts2, Aven, Avil, Avl9, Avpi1, AW146154, AW554918, Axdnd1, Axin1, Axin2, Axl, AY074887, Azi2, Azin1, B130006D01Rik, B230217C12Rik, B230307C23Rik, B2m, B3galnt1, B3galnt2, B3galt4, B3galt5,
B3galt6, B3gat3, B3glct, B3gnt2, B3gnt5, B3gnt8, B430305J03Rik, B4galnt1, B4galnt3, B4galnt4, B4galt1, B4galt3, B4galt4, B4galt5, B4galt6, B4gat1, B930094E09Rik, B9d1, B9d2, Baalc, Baat, Babam1, Babam2, Bacc1, Bace1,
Bach1, Bach2, Bad, Bag1, Bag3, Bag4, Bag5, Bahcc1, Baiap2, Baiap3, Bambi, Banf1, Banf2, Bank1, Banp, Bap1, Bard1, Barhl1, Batf2, Batf3, Baz1a, Baz1b, Baz2a, Baz2b, BB014433,
Bbc3, Bbip1, Bbof1, Bbs1, Bbs10, Bbs12, Bbs2, Bbs4, Bbs5, Bbs7, Bbs9, Bbx, BC024139, BC024978, BC025920, BC029722, BC034090, BC035044, BC048562, BC049762, BC051019, BC051142, Bcam, Bcan, Bcap29,
Bcap31, Bcar3, Bcas1, Bcas2, Bcas3, Bcat1, Bcat2, Bccip, Bckdha, Bckdhb, Bcl10, Bcl11a, Bcl11b, Bcl2, Bcl2a1a, Bcl2a1b, Bcl2a1c, Bcl2a1d, Bcl2l1, Bcl2l11, Bcl2l12, Bcl2l13, Bcl2l14, Bcl2l15, Bcl3,
Bcl6, Bcl6b, Bcl7b, Bcl7c, Bcl9, Bclaf1, Bclaf3, Bcor, Bcr, Bcs1l, Bdh1, Bdh2, Bdkrb1, Bdkrb2, Bdnf, Bdp1, Becn1, Begain, Bend4, Bend6, Best1, Bet1, Bet1l, Bfar, Bfsp2,
Bhlhe40, Bhlhe41, Bicc1, Bicd1, Bicd2, Bicdl1, Bid, Bin1, Bin2, Bin3, Birc2, Birc3, Birc5, Birc6, Bivm, Blcap, Blm, Blmh, Blnk, Bloc1s1, Bloc1s2, Bloc1s4, Bloc1s5, Bloc1s6, Bltp1,
Bltp3b, Blvra, Blvrb, Blzf1, Bmal1, Bmf, Bmi1, Bmp2k, Bmpr1a, Bmpr2, Bms1, Bmx, Bnc2, Bnip2, Bnip3l, Bnip5, Bnipl, Bod1, Bod1l, Bok, Bola1, Bola2, Bola3, Boll, Bop1,
Borcs5, Borcs6, Borcs8, Bpgm, Bphl, Bpi, Bpifa2, Bpifa3, Bpifb4, Bpifc, Bptf, Braf, Brap, Brat1, Brca1, Brca2, Brcc3, Brd1, Brd10, Brd2, Brd4, Brd8, Brf1, Brf2, Bri3,
Bri3bp, Bricd5, Brinp1, Brinp2, Brip1, Brix1, Brme1, Brms1, Brms1l, Brox, Brpf1, Brpf3, Brsk1, Brwd1, Bscl2, Bsdc1, Bsg, Bsn, Bspry, Bst1, Bst2, Btaf1, Btbd1, Btbd10, Btbd19,
Btbd2, Btbd3, Btbd6, Btbd7, Btbd8, Btbd9, Btc, Btd, Btf3, Btf3l4, Btg1, Btg2, Btg3, Btk, Btla, Btn1a1, Btn2a2, Btnl10, Btnl9, Bub1, Bub3, Bud13, Bud31, Bysl, Bzw1,
C030005K15Rik, C130032M10Rik, C130050O18Rik, C130073F10Rik, C1d, C1galt1, C1galt1c1, C1qa, C1qb, C1qbp, C1qc, C1ql3, C1qtnf1, C1qtnf6, C1ra, C1rb, C1rl, C1s1, C2, C2cd2, C2cd2l, C2cd3, C2cd5, C3, C3ar1,
C5ar1, C5ar2, C6, C8a, C8g, Ca11, Ca12, Ca13, Ca2, Ca5a, Ca6, Ca7, Ca9, Caap1, Cab39, Cab39l, Cabcoco1, Cabin1, Cables1, Cables2, Cabp1, Cabp2, Cabp4, Cabyr, Cacfd1,
Cacna1a, Cacna1b, Cacna1d, Cacna1e, Cacna1f, Cacna1s, Cacna2d1, Cacna2d2, Cacnb1, Cacnb2, Cacnb4, Cacng2, Cacng3, Cactin, Cacul1, Cacybp, Cad, Cadm1, Cadm2, Cadm4, Cadps, Cage1, Calb2, Calcoco1, Calcrl,
Cald1, Calhm2, Calhm5, Calhm6, Calm1, Calm2, Calm3, Calml3, Calml4, Calr, Calr3, Calu, Camk1, Camk1d, Camk2a, Camk2b, Camk2d, Camk2n2, Camkk2, Camkmt, Caml, Camp, Camsap1, Camsap2, Camsap3,
Camta1, Camta2, Cand1, Cant1, Canx, Cap1, Capn10, Capn15, Capn2, Capn3, Capn5, Capn7, Capns1, Caprin1, Caprin2, Caps2, Capsl, Capstert, Capza1, Capza2, Capzb, Card11, Card19, Card6, Card9,
Carf, Carinh, Carm1, Carmil1, Carmil2, Carnmt1, Carns1, Cars1, Cars2, Casc3, Cask, Caskin2, Casp1, Casp12, Casp2, Casp4, Casp6, Casp7, Casp8, Casp8ap2, Casp9, Casq1, Casq2, Cass4, Cast,
Cat, Catip, Catsper2, Catspere2, Catsperg1, Cav1, Cav2, Cavin2, Cavin3, Cbarp, Cbfa2t2, Cbfb, Cbl, Cblb, Cblc, Cbll1, Cbln3, Cbr3, Cbr4, Cbs, Cbx1, Cbx2, Cbx5, Cbx7, Cbx8,
Cby1, Cc2d1a, Cc2d1b, Ccar1, Ccar2, Ccdc107, Ccdc117, Ccdc12, Ccdc120, Ccdc122, Ccdc124, Ccdc126, Ccdc127, Ccdc13, Ccdc134, Ccdc136, Ccdc137, Ccdc138, Ccdc146, Ccdc15, Ccdc150, Ccdc158, Ccdc159, Ccdc160, Ccdc162,
Ccdc163, Ccdc167, Ccdc17, Ccdc174, Ccdc177, Ccdc178, Ccdc18, Ccdc180, Ccdc181, Ccdc186, Ccdc187, Ccdc191, Ccdc192, Ccdc196, Ccdc22, Ccdc25, Ccdc28a, Ccdc28b, Ccdc30, Ccdc32, Ccdc38, Ccdc40, Ccdc43, Ccdc47, Ccdc50,
Ccdc51, Ccdc57, Ccdc59, Ccdc6, Ccdc60, Ccdc61, Ccdc62, Ccdc63, Ccdc66, Ccdc68, Ccdc71, Ccdc71l, Ccdc73, Ccdc77, Ccdc78, Ccdc7a, Ccdc80, Ccdc85b, Ccdc86, Ccdc87, Ccdc88a, Ccdc88b, Ccdc88c, Ccdc9, Ccdc90b,
Ccdc91, Ccdc93, Ccdc97, Ccdc9b, Cchcr1, Ccin, Ccl1, Ccl12, Ccl2, Ccl22, Ccl24, Ccl26, Ccl27a, Ccl3, Ccl4, Ccl5, Ccl6, Ccl7, Ccl8, Ccl9, Ccm2, Ccn3, Ccn4, Ccna1, Ccna2,
Ccnb2, Ccnc, Ccnd1, Ccnd2, Ccnd3, Ccndbp1, Ccnf, Ccng1, Ccng2, Ccnh, Ccni, Ccnj, Ccnk, Ccnl1, Ccno, Ccnq, Ccnt1, Ccnt2, Ccny, Ccnyl1, Ccp110, Ccpg1, Ccr1, Ccr10, Ccr1l1,
Ccr2, Ccr3, Ccr4, Ccr5, Ccr6, Ccr7, Ccr8, Ccr9, Ccrl2, Ccs, Ccsap, Ccser1, Ccser2, Cct3, Cct4, Cct5, Cct6b, Cct7, Cct8, Ccz1, Cd101, Cd109, Cd14, Cd151, Cd164,
Cd180, Cd1d1, Cd2, Cd200l1, Cd200r1, Cd200r3, Cd200r4, Cd207, Cd209d, Cd22, Cd226, Cd244a, Cd247, Cd24a, Cd274, Cd276, Cd28, Cd2ap, Cd2bp2, Cd300a, Cd300c, Cd300c2, Cd300e, Cd300lb, Cd300ld,
Cd300ld3, Cd300lf, Cd302, Cd33, Cd36, Cd37, Cd38, Cd4, Cd40, Cd40lg, Cd44, Cd46, Cd47, Cd48, Cd5, Cd52, Cd53, Cd55, Cd55b, Cd59a, Cd5l, Cd6, Cd63, Cd68, Cd69,
Cd72, Cd74, Cd80, Cd81, Cd82, Cd83, Cd84, Cd86, Cd8a, Cd8b1, Cd93, Cdadc1, Cdan1, Cdc123, Cdc14a, Cdc16, Cdc20, Cdc20b, Cdc23, Cdc25a, Cdc25b, Cdc26, Cdc27, Cdc34, Cdc37,
Cdc37l1, Cdc40, Cdc42, Cdc42bpa, Cdc42bpb, Cdc42ep2, Cdc42ep4, Cdc42se1, Cdc42se2, Cdc45, Cdc50a, Cdc5l, Cdc6, Cdc7, Cdc73, Cdca2, Cdca3, Cdca4, Cdca5, Cdca7, Cdca7l, Cdca8, Cdcp2, Cdh1, Cdh10,
Cdh17, Cdh18, Cdh23, Cdh24, Cdh5, Cdh6, Cdhr4, Cdin1, Cdip1, Cdipt, Cdiptos, Cdk1, Cdk10, Cdk11b, Cdk12, Cdk13, Cdk14, Cdk15, Cdk17, Cdk19, Cdk20, Cdk2ap1, Cdk4, Cdk5, Cdk5rap1,
Cdk5rap2, Cdk5rap3, Cdk6, Cdk8, Cdk9, Cdkal1, Cdkl2, Cdkl3, Cdkl4, Cdkl5, Cdkn1a, Cdkn1b, Cdkn2a, Cdkn2aip, Cdkn2b, Cdkn2c, Cdkn2d, Cdkn3, Cdnf, Cdon, Cdr1, Cdr2, Cds1, Cds2, Cdt1,
Cdv3, Cdyl, Ceacam1, Cebpa, Cebpb, Cebpd, Cebpe, Cebpg, Cebpz, Cebpzos, Cela2a, Celf1, Celf2, Celf3, Celf5, Celf6, Celsr1, Celsr2, Celsr3, Cemip, Cemip2, Cenatac, Cenpa, Cenpc1, Cenpe,
Cenpf, Cenpi, Cenpk, Cenpl, Cenpn, Cenpo, Cenpp, Cenpq, Cenps, Cenpt, Cenpu, Cenpw, Cenpx, Cep104, Cep112, Cep120, Cep128, Cep131, Cep135, Cep152, Cep162, Cep164, Cep170, Cep19, Cep20,
Cep250, Cep290, Cep295, Cep295nl, Cep350, Cep41, Cep43, Cep44, Cep55, Cep57, Cep57l1, Cep63, Cep70, Cep72, Cep76, Cep78, Cep83, Cep85, Cep85l, Cep89, Cep95, Cep97, Cept1, Cer1, Cercam,
Cerk, Cerkl, Cers2, Cers5, Cers6, Cert1, Ces1a, Ces1e, Ces2a, Ces2e, Ces3a, Cetn3, Cetn4, Cfap119, Cfap126, Cfap20, Cfap210, Cfap263, Cfap298, Cfap300, Cfap45, Cfap46, Cfap52, Cfap53, Cfap54,
Cfap61, Cfap73, Cfap77, Cfap91, Cfap97, Cfap97d1, Cfb, Cfdp1, Cfh, Cflar, Cfp, Cgas, Cggbp1, Cgnl1, Cgref1, Ch25h, Chac1, Chac2, Chaf1a, Chaf1b, Champ1, Chchd1, Chchd10, Chchd2, Chchd2l2,
Chchd3, Chchd4, Chchd5, Chchd6, Chchd7, Chd1, Chd1l, Chd2, Chd3, Chd4, Chd6, Chd7, Chd8, Chd9, Chdh, Chek1, Chek2, Cherp, Chi3l1, Chia1, Chid1, Chil3, Chit1, Chka, Chkb,
Chl1, Chm, Chmp1a, Chmp2a, Chmp3, Chmp4b, Chmp5, Chmp6, Chmp7, Chn2, Chordc1, Chp1, Chpf, Chpf2, Chpt1, Chrac1, Chrdl2, Chrm2, Chrm3, Chrm4, Chrna2, Chrna9, Chrnb4, Chrne, Chst10,
Chst11, Chst12, Chst15, Chst3, Chst7, Chsy1, Chtf18, Chtop, Churc1, Ciao1, Ciao2a, Ciao2b, Ciao3, Ciapin1, Ciart, Cib1, Cib2, Cic, Ciita, Cilk1, Cimap2, Cimip3, Cimip4, Cinp, Cip2a,
Cipc, Cirbp, Cirsr, Cisd2, Cisd3, Cish, Cit, Cited2, Ciz1, Ckap2, Ckap2l, Ckap4, Cklf, Ckm, Cks1b, Cks2, Clasp1, Clasp2, Clasrp, Clba1, Clca3a2, Clca4b, Clcc1, Clcf1, Clcn1,
Clcn2, Clcn3, Clcn4, Clcn5, Clcn6, Clcn7, Clcnkb, Cldn10, Cldn12, Cldn14, Cldn15, Cldn2, Cldnd1, Clec10a, Clec12a, Clec12b, Clec16a, Clec18a, Clec1a, Clec1b, Clec2d, Clec2g, Clec2h, Clec2i, Clec4a1,
Clec4a2, Clec4a3, Clec4a4, Clec4b1, Clec4b2, Clec4d, Clec4e, Clec4n, Clec5a, Clec7a, Clec9a, Clhc1, Clic1, Clic4, Clic5, Clint1, Clip1, Clip2, Clip3, Clk1, Clk2, Clk3, Clk4, Cln3, Cln5,
Cln8, Clns1a, Clock, Clp1, Clpb, Clpp, Clptm1, Clptm1l, Clpx, Clrn3, Clspn, Clstn1, Clta, Cltb, Cltc, Cltrn, Clu, Cluh, Clvs1, Clybl, Cma1, Cmah, Cmc1, Cmc2, Cmip,
Cmklr1, Cmpk1, Cmpk2, Cmss1, Cmtm3, Cmtm6, Cmtm7, Cmtr2, Cnbd2, Cndp2, Cnep1r1, Cnga1, Cngb1, Cngb3, Cnih2, Cnih4, Cnksr1, Cnksr3, Cnn3, Cnnm2, Cnnm3, Cnnm4, Cnot1, Cnot10, Cnot11,
Cnot12, Cnot2, Cnot3, Cnot4, Cnot6, Cnot6l, Cnot7, Cnot9, Cnp, Cnppd1, Cnpy2, Cnpy3, Cnpy4, Cnr2, Cnrip1, Cnst, Cntd1, Cntf, Cntln, Cntn4, Cntnap1, Cntrl, Cntrob, Coa3, Coa4,
Coa5, Coa6, Coa7, Coa8, Coasy, Cobll1, Cog1, Cog2, Cog3, Cog4, Cog5, Cog6, Cog8, Coil, Col11a2, Col14a1, Col15a1, Col18a1, Col1a1, Col1a2, Col20a1, Col24a1, Col25a1, Col26a1, Col27a1,
Col28a1, Col2a1, Col3a1, Col4a2, Col6a3, Col6a5, Col7a1, Col8a1, Col8a2, Col9a1, Colgalt1, Colq, Commd1, Commd1b, Commd2, Commd3, Commd4, Commd5, Commd6, Commd7, Commd8, Commd9, Comtd1, Cop1, Copa,
Copb1, Copb2, Cope, Copg1, Coprs, Cops2, Cops3, Cops4, Cops5, Cops6, Cops7a, Cops7b, Cops8, Cops9, Copz1, Coq10a, Coq10b, Coq2, Coq3, Coq4, Coq5, Coq7, Coq8a, Coq8b, Coq9,
Coro1a, Coro1c, Coro2a, Coro2b, Coro7, Cox10, Cox11, Cox14, Cox15, Cox16, Cox17, Cox18, Cox19, Cox20, Cox5a, Cox5b, Cox5b-ps, Cox6c, Cox7a1, Cox7a2, Cox7a2l, Cox7b2, Cox7c, Cox8a, Coxfa4,
Coxfa4l3, Cp, Cpa2, Cpap, Cpd, Cpeb1, Cpeb2, Cpeb3, Cpeb4, Cped1, Cplane1, Cplane2, Cpne1, Cpne2, Cpne3, Cpne4, Cpne6, Cpne8, Cpne9, Cpox, Cpped1, Cpsf1, Cpsf2, Cpsf3, Cpsf4,
Cpsf6, Cpsf7, Cpt1a, Cpt1b, Cpt2, Cptp, Cpxm2, Cr1l, Cr2, Crabp2, Cracd, Cracdl, Cracr2a, Cracr2b, Cradd, Cramp1, Crat, Crb1, Crb2, Crb3, Crbn, Crcp, Crct1, Creb1, Creb3,
Creb3l2, Creb5, Crebl2, Crebrf, Crebzf, Creg1, Creg2, Creld1, Creld2, Crem, Crhr2, Crip1, Crip2, Cript, Cripto, Crisp1, Crisp2, Crisp4, Crispld2, Crk, Crkl, Crlf2, Crlf3, Crls1, Crmp1,
Crnkl1, Crocc, Crot, Crtam, Crtap, Crtc2, Crtc3, Cry1, Cry2, Cryaa, Cryba1, Crybb3, Crybg2, Cryga, Cryge, Crygn, Cryl1, Cryzl1, Cs, Csad, Csdc2, Csde1, Cse1l, Csf1, Csf1r,
Csf2, Csf2ra, Csf2rb, Csf2rb2, Csf3, Csf3r, Csgalnact1, Csgalnact2, Csk, Csl, Csmd1, Csmd3, Csn1s1, Csn1s2a, Csn1s2b, Csnk1a1, Csnk1d, Csnk1e, Csnk1g1, Csnk1g2, Csnk1g3, Csnk2a1, Csnk2a2, Csnk2b, Cspg4b,
Cspg5, Cspp1, Csrnp1, Csrnp3, Csrp1, Csrp3, Cst3, Cst6, Cst7, Csta2, Csta3, Cstad, Cstb, Cstdc2, Cstdc4, Cstf1, Cstf2, Cstf2t, Cstf3, Ctbp1, Ctbp2, Ctbs, Ctc1, Ctcf, Ctdnep1,
Ctdp1, Ctdsp1, Ctdsp2, Ctdspl2, Cthrc1, Ctif, Ctla2a, Ctla2b, Ctla4, Ctnna1, Ctnna2, Ctnna3, Ctnnal1, Ctnnb1, Ctnnbip1, Ctnnbl1, Ctnnd1, Ctns, Ctps1, Ctps2, Ctr9, Ctrb1, Ctrc, Ctrl, Ctsa,
Ctsb, Ctsc, Ctsd, Ctse, Ctsh, Ctsk, Ctsl, Ctsm, Ctso, Ctss, Ctsw, Ctsz, Cttn, Cttnbp2, Cttnbp2nl, Ctu1, Ctxn2, Ctxnd2, Cubn, Cuedc1, Cuedc2, Cul1, Cul2, Cul3, Cul4a,
Cul4b, Cul5, Cul7, Cul9, Cutc, Cux1, Cux2, Cwc15, Cwc22, Cwc25, Cwc27, Cwf19l1, Cwf19l2, Cwh43, Cx3cl1, Cx3cr1, Cxcl1, Cxcl10, Cxcl11, Cxcl14, Cxcl16, Cxcl2, Cxcl3, Cxcl5, Cxcl9,
Cxcr2, Cxcr4, Cxcr5, Cxcr6, Cxxc1, Cxxc4, Cyb561, Cyb561a3, Cyb561d1, Cyb561d2, Cyb5a, Cyb5b, Cyb5d1, Cyb5d2, Cyb5r1, Cyb5r3, Cyb5r4, Cyb5rl, Cyba, Cybb, Cybc1, Cycs, Cyfip1, Cyfip2, Cygb,
Cyhr1, Cyld, Cyp11a1, Cyp19a1, Cyp1b1, Cyp20a1, Cyp27a1, Cyp2a22, Cyp2ab1, Cyp2c38, Cyp2c54, Cyp2c66, Cyp2d10, Cyp2j6, Cyp2r1, Cyp2s1, Cyp2u1, Cyp39a1, Cyp4a31, Cyp4f13, Cyp4f16, Cyp4f18, Cyp4v3, Cyp51, Cyren,
Cyrib, Cysltr1, Cysltr2, Cysrt1, Cystm1, Cyth1, Cyth2, Cyth3, Cyth4, Cytip, Czib, D130043K22Rik, D130052B06Rik, D16Ertd472e, D2hgdh, D3Ertd751e, D5Ertd579e, D830039M14Rik, D8Ertd738e, D930020B18Rik, D930048N14Rik, Daam1, Dab2, Dab2ip, Dach2,
Dact3, Dad1, Dag1, Dagla, Daglb, Dap, Dap3, Dapk2, Dapk3, Dapp1, Dars1, Dars2, Daxx, Dazap1, Dbf4, Dbi, Dbil5, Dbn1, Dbnl, Dbp, Dbr1, Dbt, Dcaf1, Dcaf10, Dcaf11,
Dcaf12, Dcaf13, Dcaf15, Dcaf17, Dcaf6, Dcaf7, Dcaf8, Dcbld2, Dcdc2a, Dcdc2c, Dck, Dclk1, Dclk2, Dclre1a, Dclre1b, Dclre1c, Dcn, Dcp1a, Dcp2, Dcph1, Dcps, Dcst1, Dcstamp, Dctd, Dctn1,
Dctn2, Dctn3, Dctn4, Dctn5, Dctn6, Dctpp1, Dcun1d1, Dcun1d3, Dcun1d4, Dcun1d5, Dcxr, Dda1, Ddah2, Ddb1, Ddb2, Ddc, Ddhd1, Ddhd2, Ddi2, Ddias, Ddit3, Ddit4, Ddit4l, Ddn, Ddost,
Ddr1, Ddr2, Ddrgk1, Ddx1, Ddx10, Ddx17, Ddx18, Ddx19a, Ddx19b, Ddx20, Ddx21, Ddx23, Ddx24, Ddx25, Ddx27, Ddx31, Ddx39a, Ddx39b, Ddx3x, Ddx3y, Ddx4, Ddx41, Ddx42, Ddx46, Ddx47,
Ddx49, Ddx50, Ddx51, Ddx52, Ddx54, Ddx55, Ddx56, Ddx59, Ddx60, Decr2, Dedd, Dedd2, Def6, Def8, Defa24, Defb20, Defb26, Defb33, Defb4, Defb42, Defb43, Defb5, Defb50, Defb52, Defb8,
Degs1, Dek, Dele1, Dennd10, Dennd11, Dennd1a, Dennd1b, Dennd1c, Dennd2a, Dennd2b, Dennd2c, Dennd2d, Dennd3, Dennd4a, Dennd4b, Dennd4c, Dennd5a, Dennd5b, Dennd6a, Dennd6b, Denr, Depdc1a, Depdc1b, Depdc5, Depdc7,
Depp1, Dera, Derl1, Derl2, Derl3, Des, Desi1, Desi2, Det1, Dexi, Dffa, Dffb, Dgat1, Dgat2, Dgcr6, Dgcr8, Dgkd, Dgkg, Dgkz, Dglucy, Dguok, Dhcr7, Dhdds, Dhfr, Dhodh,
Dhps, Dhrs1, Dhrs11, Dhrs3, Dhrs4, Dhrs7, Dhrs7b, Dhrs9, Dhx15, Dhx16, Dhx29, Dhx30, Dhx32, Dhx33, Dhx34, Dhx35, Dhx36, Dhx37, Dhx38, Dhx40, Dhx58, Dhx8, Dhx9, Diablo, Diaph1,
Diaph2, Diaph3, Dido1, Dimt1, Dip2a, Dip2b, Dipk1a, Dipk2a, Diras2, Dis3, Dis3l, Disc1, Disp1, Disp2, Dixdc1, Dkc1, Dkkl1, Dlat, Dld, Dlec1, Dlg1, Dlg2, Dlg3, Dlg4, Dlg5,
Dlgap4, Dlgap5, Dlk1, Dlk2, Dlst, Dlx1, Dlx2, Dmac1, Dmac2, Dmac2l, Dmap1, Dmd, Dmkn, Dmpk, Dmrt2, Dmrta1, Dmrtb1, Dmrtc2, Dmtf1, Dmtn, Dmwd, Dmxl1, Dmxl2, Dnaaf10, Dnaaf19,
Dnaaf4, Dnah1, Dnah10, Dnah14, Dnah17, Dnah2, Dnah6, Dnai1, Dnai2, Dnai4, Dnai7, Dnaja1, Dnaja2, Dnaja3, Dnajb1, Dnajb11, Dnajb12, Dnajb13, Dnajb14, Dnajb2, Dnajb4, Dnajb5, Dnajb6, Dnajb8, Dnajb9,
Dnajc1, Dnajc10, Dnajc11, Dnajc12, Dnajc13, Dnajc14, Dnajc15, Dnajc16, Dnajc17, Dnajc18, Dnajc2, Dnajc22, Dnajc24, Dnajc27, Dnajc3, Dnajc4, Dnajc5, Dnajc5b, Dnajc7, Dnajc8, Dnajc9, Dnal1, Dnal4, Dnali1, Dnase1l1,
Dnase1l3, Dnase2a, Dner, Dnhd1, Dnlz, Dnm1, Dnm2, Dnm3, Dnmt1, Dnmt3a, Dnmt3l, Dnpep, Dntt, Dnttip1, Dnttip2, Dock1, Dock10, Dock11, Dock2, Dock3, Dock4, Dock5, Dock9, Dohh, Dok1,
Dok2, Dok3, Dok6, Dolpp1, Donson, Dop1a, Dop1b, Dot1l, Dpagt1, Dpcd, Dpep1, Dpep2, Dpep3, Dpf1, Dpf2, Dph1, Dph3, Dph5, Dph6, Dph7, Dpm1, Dpm2, Dpm3, Dpp3, Dpp7,
Dpp8, Dpp9, Dppa1, Dpy19l1, Dpy19l3, Dpy19l4, Dpy30, Dpyd, Dpysl2, Dpysl3, Dpysl5, Dr1, Dram1, Dram2, Drc12, Drc2, Drc3, Drc7, Drc8, Drd4, Drg1, Drg2, Drosha, Dsc2, Dscc1,
Dse, Dsel, Dsn1, Dsp, Dst, Dstyk, Dtd1, Dtl, Dtnb, Dtnbp1, Dtwd1, Dtwd2, Dtx1, Dtx2, Dtx3, Dtx3l, Dtx4, Dtymk, Duox1, Duox2, Duoxa1, Duoxa2, Dus1l, Dus2, Dusp1,
Dusp10, Dusp11, Dusp12, Dusp13, Dusp14, Dusp15, Dusp16, Dusp19, Dusp2, Dusp22, Dusp23, Dusp26, Dusp28, Dusp3, Dusp5, Dusp6, Dusp7, Dusp8, Dut, Dux, Dvl1, Dvl2, Dxo, Dym, Dync1h1,
Dync1i2, Dync2h1, Dync2i1, Dynll1, Dynlrb1, Dynlrb2, Dynlt1, Dynlt2b, Dynlt4, Dynlt5, Dyrk1a, Dyrk1b, Dyrk2, Dyrk3, Dyrk4, Dysf, Dzank1, Dzip3, E030018B13Rik, E030030I06Rik, E130114P18Rik, E2f1, E2f2, E2f3, E2f4,
E2f5, E2f6, E2f7, E2f8, E4f1, Eaf1, Eaf2, Eapp, Ear1, Ears2, Ebag9, Ebi3, Ebp, Ebpl, Ecd, Ece1, Ece2, Ech1, Echdc1, Echdc3, Echs1, Eci1, Eci2, Ecm1, Ecpas,
Ecsit, Ect2, Edc3, Edc4, Edem1, Edem2, Edem3, Edn1, Edn3, Ednrb, Edrf1, Eea1, Eed, Eef1a1, Eef1akmt1, Eef1akmt2, Eef1akmt3, Eef1akmt4, Eef1b2, Eef1d, Eef1e1, Eef1g, Eef2, Eef2k, Eef2kmt

Transcription factor: Junb (jun B proto-oncogene, AP-1 transcription factor subunit)
